# SNU719 STOMACH

Organism: Homo sapiens
Source: Enrichr library Cancer Cell Line Encyclopedia
Set type: genes highly expressed in a cancer cell line relative to other lines
Resource: https://portals.broadinstitute.org/ccle/home

Genes (263):
LMTK1, RP11-165H20.1, TAS2R40, CALML6, SAMD10, TRAF7, CYP3A5, ANXA13, SPRED2, MOGAT3, YBX2, ALDOB, CEACAM1, PRM2, C8A, EEPD1, FUT2, NR1I2, SMIM2-AS1, LYRM1, LY6G6E, AMN, SLC28A3, CLDN2, LOC100507520,
AKAP1, ATN1, ALDH3A1, SLC22A23, LOC148696, TBX5, EHBP1, AGER, CCSER1, MMP15, LOC286370, LINC00226, AGFG2, LRIG1, LOC100506380, TRIM15, ACE, DEGS2, CLDN15, GPA33, LOC151534, EPHB4, LOC100507274, KRABD1-AS1, ARHGEF38,
MAST2, CFAP69, TNRC18, MUC13, NMUR2, LINC00326, DKK4, PHGR1, LOC100506252, LOC440104, KLF3-AS1, PRODH, LOC100129620, ALDH4A1, FOXA3, DNAH3, HOXA13, SULT1C2, ADH1A, TSLIG3C, PPP1R9B, ZMYND12, MYO1A, C2orf72, ITGB4,
ACOT11, OOEP, FAAH, CAPN8, GCAT, ANGEL1, LOC100131691, LOC100506484, FAM215A, KLC4, GPD1, FUT9, DQX1, GABRA4, TRABD2A, RETSAT, MAT1A, CES2, KCNQ1, TAS2R9, PRRT1, TRAPPC12, BEND2, IL22RA1, LOC100506930,
SLC22A6, LGALS4, LOC285692, RNF19B, SLC12A9, SLC19A3, SACK1E, IL23A, FHIP1B, NOB1, ZNF513, MEP1A, HNF1A, C2CD4A, LEMD1, ZNF345, LOC146336, UNC5CL, LENG8, TNNI3, LCN12, NPAS2, LOC100507534, VN1R1, USF2,
GPR35, SMIM11, HNF4A, CLRN3, HEPH, SSX5, CFTR, LRCH1, MINK1, EPN1, GIPC2, ENPP3, MYO7B, NEB, LYZ, LMNTD2, TTPA, TLDC2, LOC100169752, SRC, TYMSOS, ANP32D, ASPSCR1, C20orf96, SLC24A1,
CCK, ADAP1, SSPOP, AXIN2, PSAPL1, PDX1, LOC93432, ZNF524, CD300LD-AS1, CNTD1, UBALD1, RP1, MYH14, REG4, PDE6C, OR10H1, HSD17B2, CHRM1, TINAG, CCDC198, MLXIPL, TNFRSF11A, CACNA1D, XKRX, DLGAP1-AS2,
ABO, C19orf18, CALCOCO1, ATP2C2, TAOK2, CHDH, CATSPER2, CACNG8, SLC25A31, BAIAP2L2, MYH4, TACR2, BRME1, FOXRED2, ACBD4, BCL2L14, EVPL, SEMA4G, AZGP1, ANKS4B, ZNF219, FOXP4, KCND3, DDX4, LOC644794,
PRSS35, ABCC2, SEZ6L2, AGR3, LOC113230, USH1C, OR5AK4P, TMEM74B, GRIN2C, LOC100131434, FGF20, RNF43, LOC100507605, LOC148145, CD99P1, HSD11B2, TMPRSS4, PRSS27, RNF103, PPP1R36, XAB2, SIPA1L3, RDH16, RHBDL1, TPRXL,
SI, TTLL6, TTC39B, LRRC74A, ALOX12B, SIRT6, PKDCC, NOX1, LGR5, C3orf85, CDC50B, CANT1, CYP3A7, SOX14, PLEKHS1, GMDS, PHF2P1, ZFP14, BCL6B, NGEF, UTS2B, CYP4F12, EPS8L3, COL17A1, CYP2S1,
H6PD, DUSP18, PRKCG, SPIRE2, MYO15B, DOCK6, TTC31, GLS2, ZNF479, FYRD1, FN3K, IL36R, ABCA17P
